# breast carcinoma

Organism: Saccharomyces cerevisiae S288C
Source: Alliance of Genome Resources disease annotations
Evidence codes: IEA electronic annotation; IMP mutant phenotype; ISS sequence or structural similarity

A breast cancer that has material basis in abnormally proliferating cells derives from epithelial cells.

Associated genes (30):
- TRE2 (putative zinc metalloprotease): implicated via orthology, IEA based on TFRC (Hsa)
- RLI1 (Fe-S cluster-binding ribosome biosynthesis protein): marker via orthology, IEA based on ABCE1 (Hsa)
- PCP1 (rhomboid protease PCP1): marker via orthology, IEA based on PARL (Hsa)
- ERR3 (phosphopyruvate hydratase ERR3): marker via orthology, IEA based on ENO2 (Hsa)
- ERR2 (phosphopyruvate hydratase ERR2): marker via orthology, IEA based on ENO2 (Hsa)
- TEL1 (DNA-binding protein kinase TEL1): marker via orthology, IEA based on ATM (Hsa)
- CYC8 (transcription regulator CYC8): marker via orthology, IEA based on KDM6B (Hsa)
- ERR1 (phosphopyruvate hydratase ERR1): marker via orthology, IEA based on ENO2 (Hsa)
- PRE3 (proteasome core particle subunit beta 1): marker via orthology, IEA based on Psmb9 (Rno)
- CDC5 (polo kinase CDC5): marker via orthology, IEA based on PLK1 (Hsa); IEA based on PLK3 (Hsa)
- MSH2 (mismatch repair ATPase MSH2): marker via orthology, IEA based on MSH2 (Hsa)
- POL2 (DNA polymerase epsilon catalytic subunit): implicated, IMP PMID:29352080; ISS based on POLE (Hsa) PMID:29352080
- MRE11 (MRX complex nuclease subunit): marker via orthology, IEA based on MRE11 (Hsa)
- CCC2 (Cu(2+)-transporting P-type ATPase CCC2): marker via orthology, IEA based on ATP7B (Hsa)
- ADP1 (putative ATP-dependent permease ADP1): marker via orthology, IEA based on ABCG2 (Hsa)
- PDH1 (putative 2-methylcitrate dehydratase): marker via orthology, IEA based on ACOD1 (Hsa)
- ENO1 (phosphopyruvate hydratase ENO1): marker via orthology, IEA based on ENO2 (Hsa)
- MIH1 (putative tyrosine protein phosphatase MIH1): marker via orthology, IEA based on CDC25A (Hsa), CDC25B (Hsa)
- RNR2 (ribonucleotide-diphosphate reductase subunit RNR2): marker via orthology, IEA based on RRM2 (Hsa)
- YNK1 (nucleoside diphosphate kinase): marker via orthology, IEA based on NME1 (Hsa)
- CAK1 (cyclin-dependent protein kinase-activating kinase CAK1): implicated via orthology, IEA based on CDK4 (Hsa)
- RPD3 (histone deacetylase RPD3): marker via orthology, IEA based on HDAC1 (Hsa)
- VPS70 (putative zinc metalloprotease): implicated via orthology, IEA based on TFRC (Hsa)
- RNR4 (ribonucleotide-diphosphate reductase subunit RNR4): marker via orthology, IEA based on RRM2 (Hsa)
- ENO2 (phosphopyruvate hydratase ENO2): marker via orthology, IEA based on ENO2 (Hsa)
- RHO1 (Rho family GTPase RHO1): implicated via orthology, IEA based on RHOA (Hsa)
- MRL1 (Mrl1p): marker via orthology, IEA based on IGF2R (Hsa)
- PRP45 (mRNA splicing protein PRP45): marker via orthology, IEA based on SNW1 (Hsa)
- MSH6 (mismatch repair ATPase MSH6): marker via orthology, IEA based on MSH6 (Hsa)
- PLC1 (phosphatidylinositol phospholipase C): marker via orthology, IEA based on PLCG1 (Hsa)

Further genes annotated to more specific terms (26):
SKM1, CTA1, YPR1, CTT1, RAD50, SCH9, PHB1, FKH1, MLH1, MET12, TSC11, MET13, GRE3, GCY1, ARC35, EST2, CLA4, HRR25, IPL1, YJR096W, STE6, TOP2, HNT2, POL30, TEP1,
PKC1

Identifier: DOID:3459
Synonyms: breast carcinomas; carcinoma of breast; human mammary carcinoma; human mammary carcinomas; mammary carcinoma
Parent terms: is a breast cancer; is a carcinoma
Child terms with annotated genes: breast ductal carcinoma (10); breast adenocarcinoma (2); sporadic breast cancer (5); breast carcinoma in situ (10)
